ZNF562 human tf ARCHS4 coexpression
Homo sapiens, Enrichr library ARCHS4 TFs Coexp

Set type: genes whose expression correlates most with the named gene across public RNA-seq samples
Resource: http://amp.pharm.mssm.edu/archs4

Genes (299):
ABCA9 ABCC9 AC008072.1 AC024560.3 ACBD7 ACOT11 ADAM32 ADAMTS4 ADAMTSL3 AGO3 AKR1B15 AL023806.1 ALG11 ALPK1 ANKLE1 ANKRD20A19P ANKRD20A3P ANKRD36BP2 AP002962.1 AP4S1 APOL4 ARHGAP28 ARL10 ARL17A ASB3
ASB4 ASPA ASTN2 ATP10B ATP9B ATXN3 B4GALNT2 BLOC1S6 C12orf60 C12orf76 C15orf40 C2CD3 C2orf81 C2orf92 C4BPB C4orf36 C5AR2 CA5A CA5B CACNA1A CAPS2 CCDC122 CCDC125 CCDC144A CCDC169
CCDC30 CDKL5 CECR7 CEP43 CFAP54 CFAP69 CFAP92 CFLAR CHST12 CLN5 CMSS1 CNKSR3 CRYBB2P1 CSPG4P12 CTD-2554C21.2 CYB5R4 CYB5R5 CYP3A5 CYP46A1 CYSLTR1 DDHD1 DELEC1 DMAC2L DNAJC10 DNM1P51
DPY19L2P2 DYNAP EFCAB12 EFCAB3 EFCAB6 EFHC1 EPB41L4A EPPIN ERVW-1 FAM169BP FAM221A FAM228B FAM241A FAM47E FBXL18 FBXL20 FBXO15 FCRL5 FGF13 FOXD4L5 FOXL2NB FRK FSIP2 FTO GABPB2
GADL1 GALR1 GEMIN6 GK5 GLIPR1L2 GNRHR2 GOLGA2P5 GPR137C GSTO2 GTF2IP7 GTF2IRD2 GYG2P1 HCAR1 HELB HERC2P5 HERC2P8 HLA-DQA1 HLA-L HNRNPA1P54 HOOK3 HTN1 HTRA4 HYKK IDO2 IGFL4
INO80C INTU KCNB1 KCNE4 KCNK6 KCNV1 KIAA1328 KIAA2012 KIF6 KIR3DX1 KLF8 KLRD1 KPNA5 KYNU L2HGDH LCLAT1 LDHAL6CP LHFPL5 LINC02210 LINC02898 LYPD5 MAB21L3 MAPKAPK5 MBD5 MCF2L2
MDM4 METTL21A METTL2B MGAT4C MIPOL1 MORC4 MPV17L MTO1 MTRFR MYLK3 MYORG N4BP2L2 NEDD4 NOPCHAP1 NPAP1 NPFFR1 NXNL2 ODF2L OLA1P3 OPA3 OPHN1 OR11A1 ORC4 ORC6 PARP15
PCDHA4 PCSK5 PCSK7 PDE12 PEAK1 PEX26 PGBD4 PKD1L2 POLR2J3 POTEC POU5F2 PPIAL4G PRDM7 PUS7L RAD51D RASEF RBM28 REXO1L1P RILPL1 RNFT2 ROCK1P1 RP11-1023L17.1 RP11-10O17.1 RP11-124L9.2 RP11-153M7.3
RP11-307A17.2 RP11-308D16.2 RP11-453N18.1 RP11-455G16.1 RP11-47I22.4 RP11-484L7.2 RP11-526A4.1 RP11-536C10.3 RP11-749H20.3 RP11-74M13.4 RP5-1000K24.2 RP5-1063M23.3 RPAP2 RPS6KA5 SAG SBF2 SFT2D2 SHC4 SHISA9 SLC14A2 SLC22A25 SLC25A16 SLC27A5 SLC35E3 SLC60A2
SLC9A4 SLFN12L SMAD2 SPATA6L SPIRE2 SPTLC3 SRD5A1 SRGAP1 SSTR2 STARD9 STK33 SULT1B1 SZT2 TBC1D8B TCAF2 TCTN1 TEX35 TEX9 TIGD1 TLCD2 TMC2 TMEM182 TMEM192 TMEM212 TOGARAM2
TOR1AIP2 TPH2 TRAPPC3L TRIM72 TSLIG3C TTC34 TTC7B UNC80 USP8 UTS2B WFDC1 WHAMMP3 WTIP XKR9 XPNPEP3 XRCC2 ZBTB37 ZBTB8A ZBTB8B ZC3H11D ZDHHC15 ZNF26 ZNF264 ZNF268 ZNF280D
ZNF333 ZNF347 ZNF37A ZNF37BP ZNF383 ZNF431 ZNF445 ZNF471 ZNF493 ZNF506 ZNF519 ZNF556 ZNF587 ZNF621 ZNF665 ZNF670-ZNF695 ZNF713 ZNF780A ZNF788P ZNF793 ZNF8 ZNF814 ZNF891 ZSCAN30
